Organism: Mus musculus
Source: miEAA, miRTarBase mature

microRNAs (5):
mmu-miR-9-5p mmu-miR-541-5p mmu-let-7b-5p mmu-miR-7b-5p mmu-miR-324-3p

microRNA set: Arpp21
